ISL1 (ISL LIM homeobox 1)
Homo sapiens, ChIP-Atlas target genes

Method: ChIP-seq peaks within 1 kb of the transcription start site, averaged over public experiments; at most 1,000 genes are listed

Genes ranked by mean peak score (1000):
CYSLTR2, MTRNR2L8, MTRNR2L2, POPDC2, KIAA0319, MFSD6, MYBPHL, DIABLO, RGPD2, RGPD1, FRMD4A, RNF125, HTR3B, RAPGEF2, CCDC141, TCF4, WDR74, LIX1, HNMT, P4HB, KANK1, AOPEP, MYLK3, TIAM2, ELAPOR2,
SSUH2, QTMAN, DTHD1, PPP1R12B, SEMA5B, LIMCH1, PTPN3, EYS, CBFA2T2, TMEM244, UBA5, ACVR1, SPATC1L, GSTO1, CRADD, GBA1, CAMK2D, LSMEM1, FLVCR1, RGS5, RUNX1T1, TBC1D9, TNFRSF19, SARS1, GNAT3,
OLFML3, MAD2L1BP, SIRT4, ATXN10, SLC5A1, CDC42EP3, SCML4, STARD4, SLC39A1, ZBTB18, IQGAP2, DARS1, DBH, ABCA12, CDK14, PTPRR, ZMAT4, PTK2B, EHBP1, CHD8, NYAP2, NT5DC1, MYL4, KIAA1671, DRGX,
KCTD16, SEC24D, NPAS4, FGF1, MARK3, SP2, CBX5, KCNK2, RASGRP3, UBL3, NEBL, ASIP, BRD4, ZNF148, LMO7, TM2D1, SOS1, SH3BP4, CAB39L, CHRNA9, POLDIP3, GRWD1, PHOX2B, C1orf105, GRB7,
SEMA3C, KDM4C, RAB5B, NKX2-5, ATP2C1, SULF1, TRAPPC9, LMO3, ITGAV, ZNF770, LIMS1, GBP3, TRAF3IP3, ASPH, EEIG2, LRRC43, PDE4D, PAXBP1, GFRA3, ANK2, FHL1, ABHD2, PRIM2, HTR5A, MPND,
CTCF, REP15, DNM2, ADAM20, DIO2, ZNF687, SMARCD2, FUZ, CYTH1, ABHD3, GCNT2, STAT3, UBAC1, ERAP1, RBM27, ERP27, PAAF1, OR5B2, ZNF827, RFPL1, EIF3F, DLC1, STARD13, NKIRAS1, MYRFL,
ZNF407, KMT2A, SNX16, MTF2, NRSN1, ELAVL4, CORO1C, SORBS2, SYTL2, RGMB, EIF4G1, KDM3A, FNIP2, RP1L1, GALNT14, PRMT9, STRA6, MRPL45, HOPX, H2BC4, H2AC6, MACIR, KHSRP, HDAC9, SLC25A25,
NAIF1, MARCOL, VWA5B1, PARD6B, MPP4, ZNHIT3, TOM1L2, PPFIA2, DRC3, TOMM40L, ANO3, OR52B4, RPS6KA5, PKDCC, LRCH4, FBXO24, KRTAP3-1, ZNF566, HTR1F, CALCRL, SP1, PCGF1, SCHIP1, NLK, RABGAP1L,
BMAL1, KCNAB1, SIPA1L1, TCF12, FLRT2, ARID4A, TOMM40, FERD3L, RAI14, LGR5, TRIM55, PPP6R1, ERMP1, CHRDL2, SLC25A12, HEXIM2, SUCLG1, TRAF4, RPL27, EVI5L, SAMD13, ANKDD1B, NNMT, CHD9, PGBD2,
EXOC1, SF3B5, BCO2, CALR, KCNIP4, MSANTD1, ITPRIP, WFDC10B, CLASP2, GBP1, CSPP1, GATAD2A, YJU2B, CFAP20, MYCN, P2RY6, MINAR2, DLG2, ATF7IP, TMEM106B, PDCD1LG2, CLVS1, DPT, P2RY12, WT1,
DNAH8, NHLH2, OPA1, SVEP1, DNPEP, FBXW12, PARP2, GLRX, GRAP2, XXYLT1, ZC3H6, LRP6, UTP3, ATP5F1B, ZNF668, SKA2, PRR11, OSBP, CIC, FASLG, DDX1, ATG2A, ZNF219, RFT1, MSS51,
KLF7, GUCA1B, ALKBH3, TBC1D10B, MYL11, DMD, PPP5D1P, CALM3, ABLIM1, FGL1, SMIM18, NLGN1, PBX3, C1orf141, C2CD5, SEC63, CHAT, TEX2, HEY2, RBX1, STT3A, MSL2, TTI2, HNRNPC, NREP,
SREBF1, NRXN1, TCF3, PABPN1, MPV17L2, IGF2BP3, ZSWIM4, VPS33B, TXNL4B, RCAN1, DHX38, ANKHD1-EIF4EBP3, ANKHD1, CLIC5, TMEM253, TOMM20, TMC3, RPS11, OTOR, TBX22, BLTP1, TBL1X, IL19, CS, ANKRD1,
GPR22, SLC19A2, PWWP2A, TUT1, ATP5MC3, GPR31, CNOT1, CENPH, ZKSCAN1, CAP2, CETN1, MON1B, MAGI3, CCDC183, CREB5, DUSP6, CDH18, PRDM10, NME1-NME2, NME1, ZNF143, CFAP107, MAF1, BLMH, TUBB4B,
HBP1, SLC10A4, ZSWIM3, OR6S1, JUND, ACOT8, RFLNA, CCSER1, SETDB2, PTBP1, LIG4, TP53I3, SLC24A1, CPA4, CCDC134, STAT2, MRPS23, TMCC3, C1orf185, CSRNP2, CPLX2, TP53BP1, POLR2J3, ALKBH7, KDM4B,
BMP10, ZNF737, CRIPTO, GLIS1, OR2A1, HNRNPL, NFYC, ZBTB4, POLR2A, OGA, ELAVL2, TIMP1, COPS4, BABAM1, UTRN, GTF2H4, RARB, TMX4, MLLT11, CDC42SE1, OR4F6, SGK1, LOC645177, GPRC5A, FBH1,
EIF2B5, LINC02909, ANKRD16, DCANP1, ERI3, AP3M2, COX7A2L, STX6, PDSS2, ADAMTSL1, ZNF609, ST18, EIF2AK3, APBA1, CALM2, PHACTR1, CSDE1, SPRED1, BAX, ISCA1, VENTX, SEH1L, PAMR1, FYN, HMGB1,
PALLD, TM4SF4, GXYLT1, SLC4A9, BAIAP2, RPUSD2, HIVEP2, TOX4, RAB2B, GPR108, ATF3, SLC5A8, CCDC61, DAB2IP, IQSEC3, KRT8, ITPRID1, FANK1, KATNB1, RABEPK, NOL6, SEC24C, DOLPP1, EIF1, JUP,
FGGY, ZFHX4, TXNRD1, RFX1, MAP2, EIF4A1, DCTN1, TTC3, PIGP, CCNG2, ATF6, KRTAP21-3, SLC25A45, GLRX5, H4C15, H4C14, NEMP1, COX16, RPS6KA2, MTRNR2L9, COPZ1, ZNF442, CCDC150, AHCYL1, RPL3,
POMK, PSMA6, TCERG1, NFE2L1, NF2, RIMS1, FMO2, KAT6B, BRINP3, CPVL, TSLIG1, RBBP4, JPT1, UBALD2, PLA2G12B, CYTH2, CREBL2, CRABP2, ARL4A, SUOX, EPHB3, COQ5, BZW2, SSBP1, MGP,
RUFY3, MCC, FOXP1, UBE3C, TRMT2A, RANBP1, HDGFL2, SLC22A13, IL17F, RBBP5, P2RX6, CALD1, RPS12, FILIP1, VEPH1, TMPRSS5, RRAS, PSMD8, BID, TDRKH, PIP4P1, LRIG2, FRMPD2, CCNT1, RBM26,
PCDH15, CTXN3, SLC25A42, KMT5C, SHB, PRKD1, ADAM22, SLC9A9, BTRC, EIF4A2, SYNRG, MAPK1IP1L, CCDC30, SERPINB12, RPLP0, NDUFAF1, FRA10AC1, USP1, RARA, NGDN, DNAJB12, ABHD13, UBB, LMAN2, TRIP4,
RPL18A, EPS15, PSMD3, MYLK4, RPL23, PRDX1, PRPF38B, EXOSC5, BCKDHA, RPS2, LNP1, L3HYPDH, ZNF331, GRK6, RNF217, JMJD1C, RMND1, DCPH1, STX18, LARP1, H2BC5, ZNF8, PHLDB1, FZD1, RPS29,
DENND4A, WIPF2, ILF3, ZNF76, MGAT4C, CEP20, ABCB8, PRKACA, UVRAG, OARD1, DCLRE1B, AP4B1, ZSCAN31, SPATS1, MARCHF7, PAG1, C1orf174, PRKCSH, ODAD3, SMAD7, BPGM, FRMD5, CHGB, PRRT1, PPT2,
NUFIP2, GALM, CCNL1, MEF2C, STON1-GTF2A1L, AJUBA, COQ8B, SH2D4B, OXR1, WWOX, MTOR, THAP1, DPF2, ARIH1, PEX3, IFT27, BAMBI, ADAT2, KCND1, BAZ2A, ZNF608, XKR6, RAB30, RAB11B, PPM1B,
RBM14-RBM4, RBM14, HAO1, ETFRF1, DNAI7, G3BP1, TSC1, RIOK2, ORAI3, GFI1B, GARNL3, FOS, CRYGC, DHX16, TEPSIN, NDUFAF8, CAMTA1, VIT, TMEM160, NCAM1, LNX1, FGF8, BIVM-ERCC5, RAF1, MAP4K4,
KAT5, EEF2, SNRPD3, GUCD1, MBOAT2, FKTN, CDK12, PHACTR2, NET1, LDHA, DHX8, THG1L, MOB4, DCAF5, SECISBP2, POR, METTL3, ISOC2, TLCD5, MINDY2, GAS7, VMP1, SRARP, PTRH2, CER1,
UBC, SPAST, WDR11, PCDHAC2, GHRL, CCDC59, KPNB1, GALK2, COPS2, ZBTB20, FDXR, TNFSF13B, C9orf85, ABHD17B, NOP53, GATAD2B, EEF1A1, TPGS1, ZNF614, PRR14, CCDC182, TCTN3, PLD1, ITFG2, ABAT,
INTS4, HSPA1B, FAM161B, COQ6, CAPN7, HDAC4, DHX32, SPRING1, RNFT2, CNOT3, IRS2, NEU1, MBD4, IFT122, MAPK8, CDK15, ZNF106, SASH1, FAM32A, SAE1, RELN, RAPGEF4, FLAD1, DDX50, ADNP,
TMED1, NUP42, PKM, GREM1, USO1, LUC7L2, LRRTM4, JUN, CFAP45, UCHL1, UBXN7, SELENOH, LDB1, THEMIS, RPS19, PROSER3, HSPB6, ZNF764, TRAT1, THOC5, SLC37A4, ING4, DCUN1D4, ABCF2, YJU2,
SZRD1, SLC35E2B, PLD3, MXD4, CXXC1, CCDC88A, C19orf47, BCAS2, CEP85L, PTPRG, ENDOG, CELSR3, TBL1XR1, NUMB, MAML1, PANK2, DMRT2, ASXL2, TEDC1, STIP1, LOC100506422, WIPF1, PPFIBP1, MTMR1, DGAT1,
ZNF384, MRTFA, DMAC2, OPA3, NRG1, GBP4, TTLL6, PTPRO, SLC33A1, PODNL1, KLHL24, DCAF15, ZFP37, AIG1, PRC1, CACFD1, ZNF587B, SNX12, NRL, DCAF11, ACYP1, TNS1, DDAH1, BRAF, ZFAND6,
TRMT61B, PPP1R15A, FMC1-LUC7L2, SGK3, PGAM1, FHIP1B, TRAF7, DUSP12, TRIOBP, NDUFS7, TRAF2, NR3C2, MEA1, KLHDC3, EPHA7, PMP22, GLDN, PLS1, SSBP2, SLC35A4, APBB3, TLE2, SH2B1, CHST11, SPHK2,
RPL18, KAZN, INIP, FRMD3, CHN1, SIRT6, KCTD9, HSPE1-MOB4, HSPE1, HSPD1, DEFB130B, DEFB130A, CDCA2, ANKRD24, SLC39A3, SLC10A2, NOCT, GRIK4, TIMM44, RPS14, RAB4B, LRP2BP, NDUFA6, GUCY1B1, SLX4IP,
SECISBP2L, QPRT, CANX, NDUFB3, HYCC2, KAT7, RGS9, OGT, VPS29, RAD9B, PAIP2B, GHR, DCP1A, POLG, PEX39, HSP90AB1, SLC39A9, LARS1, ERH, HNRNPD, GRN, WDR1, RPS16, PRPF38A, ORC1,
C6orf89, GPR153, FFAR2, SFPQ, COPS7B, TMEM91, PRR19, PANX3, PAFAH1B3, IER5L, DENND2B, B9D2, ARHGEF7, RTL5, OGDH, CSKMT, C11orf98, TSHR, SUPT7L, SLC4A1AP, RBM4, LRRC39, HESX1, GALNT15, IBA57,
GLYATL1, DYNLL2, PTK2, CYB5R4, VOPP1, VGLL4, BSG, USF1, UBQLN1, INO80, BACH1, ASF1B, TBC1D17, AKT1S1, VAMP1, PRKG1, TPRG1, SRRM2, RAB8A, DPP4, CHMP5, BAG1, PRUNE2, PRR4, GNA12,
GDF5, ABCF3, METTL9, FGD4, ARNT, UBFD1, EARS2, YWHAQ, PABPC1, JPT2, RIMOC1, ZNF564, TMEM205, SYT14, SEC14L1, CCDC159, PRPSAP1, PPP6R3, SLC25A27, CYP39A1, BLVRB, RPS26, FAM124B, TNRC6B, SF3B2,
KIF21A, STX5, SNX17, RCOR1, HEMK2, KDSR, EIF2B4, CCDC174, AP3S2, SCRIB, TACC2, EIF3D, AK2, TOR1AIP1, MS4A6A, KLHL12, ZNF484, SRPK2, RANBP2, MVD, CADM1, CLDN12, C19orf48P, TAF15, GPX1,
DNAJA2, CCAR1, ZNF521, NCOA5, KIFC1, CDK5RAP3, WDPCP, SLC41A3, MDH1, GTPBP1, FBXO11, DRAP1, CERS3, C11orf68, RBM12, NDUFC2-KCTD14, NDUFC2, NARF, LSG1, CPNE1, CCT2, ADH1A, ZNF789, TIGD5, SPAG9
